cholinergic neuron
Drosophila melanogaster, Alliance of Genome Resources curated wild-type expression

Any neuron (FBbt:00005106) that is capable of some acetylcholine secretion, neurotransmission (GO:0014055).

Identifier: FBbt:00007173
Parent terms: is a neuron
Child terms with annotated genes: adult cholinergic neuron (187); larval cholinergic neuron (27)

Genes expressed here (6):
- ChAT (Choline acetyltransferase): (embryonic stage 17(iii), in situ reporter) PMID:12151538; (adult stage, in situ reporter) PMID:38402616; 27 more
- Lrp4 (LDL receptor related protein 4): (adult stage, in situ reporter) PMID:28606304
- VAChT (Vesicular acetylcholine transporter): (adult stage, immunohistochemistry) PMID:11920702; (adult stage, immunohistochemistry) PMID:18464935
- kra (krasavietz): (adult stage, in situ reporter) PMID:17289577
- speck (speck): (adult stage, immunohistochemistry) PMID:32955431
- lilli (lilliputian): (adult stage, in situ reporter) PMID:17289577

Further genes annotated to more specific terms (198):
5-HT1A, acj6, Actbeta, alpha-Man-Ia, amn, aos, ap, Appl, ara, AstA, AstC, AstC-R2, ato, Atpalpha, aus, Bgb, bif, boss, brp, bsh, bun, Bx, Calx, caps, cdi,
Cds, CG14160, CG2162, CG42458, CG44774, CG9313, Chi, chp, Clk, Cpn, crp, cry, ct, cyc, da, DAAM, dac, dar1, DAT, dbr, Delta, Dhc93AB, DIP-alpha, DIP-beta, DIP-epsilon,
DIP-eta, DIP-gamma, DIP-theta, DIP-zeta, Dll, Dnaaf4, Dnaaf6, Dnah3, Dnai2, dnc, dome, dpr1, dsx, Eaat2, elav, ey, Fas2, Fmr1, FMRFa, fra, fru, fz3, gcm, Gfrl, GluClalpha,
gogo, Gr28b, grn, HisCl1, hmw, hth, Hug, iav, Ih, IP3K2, Ir25a, ITP, klg, Klp68D, Kr, l(2)Mai179, lncRNA:let7C, mbl, Mcm2, Mef2, melt, Met, mGluR, mir-210, mir-let7,
nAChRalpha1, nAChRalpha2, nAChRalpha3, nAChRalpha4, nAChRalpha5, nAChRalpha7, nAChRbeta1, nAChRbeta2, nan, NetB, neur, nocte, nompC, norpA, NPF, nub, Oamb, oc, Octbeta1R, odd, ort, Oseg5, pain, Pdfr, pdm2,
per, ph-p, Piezo, PlexA, Poxn, pros, Rcd-1r, Rdl, Rgk1, Rh2, Rh3, Rh4, Rh5, Rh6, Rh7, rho, RluA-1, ro, robo1, robo3, Root, run, S, salm, sca,
scb, sdk, sens, seq, sick, sina, sktl, SLC22A, sNPF, so, sosie, Sox102F, SoxN, Spred, Src64B, stan, svp, Sxl, t, Tab2, tap, Tdc2, Ten-a, Ten-m, tilB,
tim, Tlk, tous, toy, Trl, trp, TrpA1, Trpgamma, trpl, tup, Ubr3, Ugt36D1, upd1, uzip, VGlut, Vsx1, vvl, waw, Wnt4, wts, yuri, zfh2, Zmynd10
